Organism: Homo sapiens
Source: TransmiR v3, ChIP-seq

Level 1: binding at a predicted promoter (1):
- hsa-mir-12136

Level 2: binding at a promoter supported by high-throughput data (4):
- hsa-mir-1290
- hsa-mir-4695
- hsa-mir-6766
- hsa-mir-4485

Transcription factor: WDR82 (WD repeat domain 82)
